# ubiquinol-cytochrome-c reductase activity (GO:0008121)

Organism: Homo sapiens
Source: miEAA, GO Annotations indirect mature

microRNAs (94):
hsa-miR-15a-3p, hsa-miR-20a-5p, hsa-miR-4424, hsa-miR-411-5p, hsa-miR-372-5p, hsa-miR-320b, hsa-miR-4781-3p, hsa-miR-4671-3p, hsa-miR-186-5p, hsa-miR-744-5p, hsa-miR-4659b-3p, hsa-miR-6846-3p, hsa-miR-6809-3p, hsa-miR-3667-5p, hsa-miR-3666, hsa-miR-16-1-3p, hsa-miR-7705, hsa-miR-6747-5p, hsa-miR-99a-5p, hsa-miR-569, hsa-miR-93-5p, hsa-miR-100-5p, hsa-miR-4755-3p, hsa-miR-3663-5p, hsa-miR-5579-3p,
hsa-miR-21-5p, hsa-miR-29a-3p, hsa-miR-30c-5p, hsa-miR-942-5p, hsa-miR-6737-5p, hsa-miR-342-5p, hsa-miR-877-3p, hsa-miR-4641, hsa-miR-1200, hsa-miR-4664-5p, hsa-miR-6131, hsa-miR-3192-3p, hsa-miR-3678-3p, hsa-miR-183-5p, hsa-miR-4295, hsa-miR-339-5p, hsa-miR-6812-5p, hsa-miR-4717-5p, hsa-miR-627-3p, hsa-miR-4473, hsa-miR-499b-3p, hsa-miR-130b-5p, hsa-miR-4716-5p, hsa-miR-3124-3p, hsa-miR-1245b-3p,
hsa-miR-4701-5p, hsa-miR-4762-3p, hsa-miR-301b-3p, hsa-miR-378a-5p, hsa-miR-548s, hsa-miR-2467-3p, hsa-miR-1296-5p, hsa-miR-130a-3p, hsa-miR-590-5p, hsa-miR-4753-3p, hsa-miR-7155-5p, hsa-miR-373-5p, hsa-miR-5195-5p, hsa-miR-197-3p, hsa-miR-371b-5p, hsa-miR-4463, hsa-miR-130b-3p, hsa-miR-221-3p, hsa-miR-1272, hsa-miR-4651, hsa-miR-4778-5p, hsa-miR-616-5p, hsa-miR-6848-3p, hsa-miR-151a-5p, hsa-miR-423-3p,
hsa-miR-454-3p, hsa-miR-3187-3p, hsa-miR-140-5p, hsa-miR-6819-5p, hsa-miR-371a-5p, hsa-miR-4659a-3p, hsa-miR-588, hsa-miR-608, hsa-miR-6843-3p, hsa-miR-5704, hsa-miR-1301-3p, hsa-miR-1244, hsa-miR-548ao-3p, hsa-miR-155-5p, hsa-miR-301a-3p, hsa-miR-499a-3p, hsa-miR-4502, hsa-miR-652-3p, hsa-miR-4435
